Organism: Mus musculus
Source: miEAA, GO Annotations indirect mature

microRNAs (14):
mmu-miR-466h-5p mmu-miR-682 mmu-miR-466n-5p mmu-miR-466k mmu-miR-23a-3p mmu-miR-1968-5p mmu-miR-466l-5p mmu-miR-466i-5p mmu-miR-466j mmu-miR-23b-3p mmu-miR-466m-5p mmu-miR-466d-5p mmu-miR-669m-5p mmu-miR-380-5p

microRNA set: regulation of mast cell activation (GO:0033003)
